DNA topoisomerase type II (double strand cut, ATP-hydrolyzing) activity
Candida albicans SC5314, Gene Ontology annotations

Catalysis of a DNA topological transformation by transiently cleaving a pair of complementary DNA strands to form a gate through which a second double-stranded DNA segment is passed, after which the severed strands in the first DNA segment are rejoined, driven by ATP hydrolysis. The enzyme changes the linking number in multiples of 2.

Identifier: GO:0003918
Synonyms: DNA topoisomerase type II activity
Parent terms: is a DNA topoisomerase activity; is a ATP-dependent activity, acting on DNA
Aspect: molecular function
Evidence codes: IBA biological aspect of ancestor; IEA electronic annotation; IGI genetic interaction; ISS sequence or structural similarity

Genes annotated directly (2):
- SPO11 (Spo11p): enables, IEA
- TOP2 (DNA topoisomerase 2): enables, IGI with SGD:S000005032 PMID:9164874; ISS PMID:9164874; IBA
